diphthamide deficiency syndrome
Xenopus tropicalis, Alliance of Genome Resources disease annotations

An inherited metabolic disorder characterized by global developmental delay, short stature, dysmorphic craniofacial features, and sparse hair that has material basis in deficient diphthamidylation of the eukaryotic translation Elongation Factor 2 protein (gene: EEF2).

Identifier: DOID:0070476
Synonyms: craniofacial dysplasia-short stature-ectodermal anomalies-intellectual disability syndrome; DEDSSH; developmental delay with short stature, dysmorphic facial features, and sparse hair
Parent terms: is a autosomal recessive disease; is a hypotrichosis; is a Dwarfism; is a Developmental Disabilities; is a amino acid metabolic disorder
Child terms with annotated genes: diphthamide deficiency syndrome 1 (1); diphthamide deficiency syndrome 2 (1); neurodevelopmental disorder with short stature, prominent forehead, and feeding difficulties (1)
Evidence codes: IEA electronic annotation

Associated genes (2):
- dph1 (diphthamide biosynthesis 1): implicated via orthology, IEA based on DPH1 (Sce)
- dph2 (diphthamide biosynthesis 2): implicated via orthology, IEA based on DPH2 (Sce)

Further genes annotated to more specific terms (1):
- dph5 (diphthamide biosynthesis 5)
